# cellular response to prostaglandin E stimulus

Organism: Homo sapiens
Source: Gene Ontology annotations
Aspect: biological process
Evidence codes: IBA biological aspect of ancestor; IDA direct assay; IEA electronic annotation; IEP expression pattern; ISS sequence or structural similarity

Any process that results in a change in state or activity of a cell (in terms of movement, secretion, enzyme production, gene expression, etc.) as a result of a prostagladin E stimulus.

Genes annotated directly (13):
- CCL19 (C-C motif chemokine ligand 19): involved in, IDA PMID:14592837
- PTGER4 (prostaglandin E receptor 4): involved in, IBA
- AKAP8 (A-kinase anchoring protein 8): involved in, IEA
- TNFSF4 (TNF superfamily member 4): involved in, IDA PMID:19029446
- ADCY6 (adenylate cyclase 6): involved in, IDA PMID:18403039
- SFRP1 (secreted frizzled related protein 1): involved in, IEP PMID:16149051
- IGFBP7 (insulin like growth factor binding protein 7): involved in, IEA
- CCL21 (C-C motif chemokine ligand 21): involved in, IDA PMID:14592837
- PTGER2 (prostaglandin E receptor 2): involved in, ISS; IBA; IEA
- GNB1 (G protein subunit beta 1): involved in, ISS
- CCR7 (C-C motif chemokine receptor 7): involved in, IDA PMID:14592837
- GNAS (GNAS complex locus): involved in, ISS
- GNG2 (G protein subunit gamma 2): involved in, ISS

Identifier: GO:0071380
Parent terms: is a response to prostaglandin E; is a cellular response to prostaglandin stimulus; is a cellular response to alcohol; is a cellular response to ketone
